Organism: Aspergillus nidulans FGSC A4
Source: Gene Ontology annotations
Aspect: cellular component
Evidence codes: IBA biological aspect of ancestor; IDA direct assay; IEA electronic annotation

Genes annotated directly (5):
- ANIA_02288 (bifunctional K:H/Na:H antiporter NHX1): is active in, IBA | located in, IEA
- ANIA_03842 (Rab family GTPase rabB): is active in, IBA | located in, IDA PMID:20534811
- ANIA_04915 (Rab family GTPase rabA): is active in, IBA | located in, IDA PMID:20534811
- ANIA_06546 (Vps55 family protein): located in, IEA
- ANIA_06618 (GTPase-activating protein GYP7): is active in, IEA

Genes annotated directly: is active in, IBA (10):
ANIA_00244, ANIA_00576, ANIA_01280, ANIA_04095, ANIA_04876, ANIA_04951, ANIA_09356, ANIA_10804, ANIA_10839, avaA

Further genes annotated to more specific terms (15):
- atg15 (triglyceride lipase ATG15)
- ANIA_05632 (putative SNF7 family protein (Cta1))
- ANIA_09396 (protein didB)
- ANIA_01365 (ESCRT-III subunit protein vps20)
- AN5812
- snf7
- ANIA_06898 (ESCRT-III subunit protein DID4)
- ANIA_05739 (uncharacterized protein)
- ANIA_07037 (ESCRT-II subunit protein VPS36)
- ANIA_06920 (ESCRT-III subunit protein VPS24)
- ANIA_10129 (ESCRT-I subunit protein VPS28)
- ANIA_07310 (putative vacuolar sorting protein SNF7 family protein)
- ANIA_00255 (uncharacterized protein)
- mon1
- ANIA_01762 (LAMTOR1/MEH1 family protein)

GO term: late endosome
A prelysosomal endocytic organelle differentiated from early endosomes by lower lumenal pH and different protein composition. Late endosomes are more spherical than early endosomes and are mostly juxtanuclear, being concentrated near the microtubule organizing center.
Identifier: GO:0005770
Synonyms: prevacuolar compartment
Parent terms: is a endosome
Child terms with annotated genes: multivesicular body (11); late endosome membrane (5); Mon1-Ccz1 complex (2)
